# negative regulation of appetite

Organism: Mus musculus
Source: Gene Ontology annotations
Aspect: biological process
Evidence codes: IBA biological aspect of ancestor; IDA direct assay; IEA electronic annotation; IMP mutant phenotype; ISO sequence orthology; ISS sequence or structural similarity

Any process that reduces appetite.

Genes annotated directly (12):
- Adcy3 (adenylate cyclase 3): involved in, ISS; IEA; ISO
- Cartpt (CART prepropeptide): involved in, IMP PMID:9590691; IEA; IBA; ISO
- Gdf15 (growth differentiation factor 15): involved in, IDA PMID:17982462; IMP PMID:31875646; IDA PMID:32694673; IDA PMID:32723474; 5 more
- Gfral (GDNF family receptor alpha like): involved in, IMP PMID:31875646; IDA PMID:32723474; IDA PMID:35202387
- Ghsr (growth hormone secretagogue receptor): involved in, ISO; IEA
- Gpr45 (G protein-coupled receptor 45): involved in, IMP PMID:40449730; IMP PMID:40472089
- Lep (leptin): involved in, IDA PMID:9590691; IEA
- Mc4r (melanocortin 4 receptor): involved in, IEA; ISO
- Nenf (neuron derived neurotrophic factor): involved in, IDA PMID:23576617
- Npff (neuropeptide FF-amide peptide precursor): involved in, ISO; IEA
- Ppara (peroxisome proliferator activated receptor alpha): involved in, IMP PMID:12955147
- Ucn (urocortin): involved in, ISS; ISO; IEA

Genes annotated directly: involved in, ISO (5):
- Cck (cholecystokinin)
- Gcg (glucagon)
- Nucb2 (nucleobindin 2)
- Pomc (pro-opiomelanocortin-alpha)
- Spx (spexin hormone)

Further genes annotated to more specific terms (3):
Bbs2, Bbs4, Mkks

Identifier: GO:0032099
Synonyms: down regulation of appetite; down-regulation of appetite; downregulation of appetite
Parent terms: is a negative regulation of response to food; is a regulation of appetite
Child terms with annotated genes: negative regulation of appetite by leptin-mediated signaling pathway (4)
